GO0051549 positive regulation of keratinocyte migration
Rattus norvegicus, miEAA, miRWalk GO mature

microRNAs (6):
- rno-miR-125a-5p
- rno-miR-132-3p
- rno-miR-290
- rno-miR-292-5p
- rno-miR-338-3p
- rno-miR-664-3p
